GO term: Knl1/Spc105 complex
Species: Schizosaccharomyces pombe
Database: Gene Ontology annotations
Description: A kinetochore subcomplex that binds to centromeric chromatin and forms part of the outer kinetochore. It is involved in kinetochore-microtubule binding, recruiting microtubule binding outer kinetochore subunits. It is essential for kinetochore binding by components of the spindle assembly checkpoint. In humans, budding and fission yeast, it consists of KNL1/ZWINT, Spc105p/Kre28p and Spc7/Sos1, members of the Panther PTHR28260 and PTHR37329 families, respectively.
Identifier: GO:0180019
Synonyms: KNL-1 complex; KNL1 complex; Spc105 complex; Spc105p/Kre28p complex
Parent terms: is a protein-containing complex; part of outer kinetochore
Aspect: cellular component
Evidence codes: ISS sequence or structural similarity

Genes annotated directly (2):
- spc7 (outer kinetochore KNL network protein, KNL-1 family member, blinkin, Spc7): part of, ISS
- sos7 (protein sos7): part of, ISS
